Set: sarcoglycan complex
Species: Homo sapiens
Database: Harmonizome dataset GO Cellular Component Annotations 2015
Description: A protein complex formed of four sarcoglycans plus sarcospan; there are six known sarcoglycans: alpha-, beta-, gamma-, delta-, epsilon- and zeta-sarcoglycan; all are N-glycosylated single-pass transmembrane proteins. The sarcoglycan-sarcospan complex is a subcomplex of the dystrophin glycoprotein complex, and is fixed to the dystrophin axis by a lateral association with the dystroglycan complex. (Gene Ontology, GO_0016012)
Link: http://amigo.geneontology.org/amigo/term/GO:0016012
Set type: cellular component

Genes (6):
SGCG SGCB SGCD SGCZ SGCE SGCA
